GO term: peptidase activator activity
Species: Gallus gallus
Database: Gene Ontology annotations
Description: Binds to and increases the activity of a peptidase.
Identifier: GO:0016504
Parent terms: is a enzyme activator activity; is a peptidase regulator activity
Child terms with annotated genes: peptidase activator activity involved in apoptotic process (6); deubiquitinase activator activity (3); endopeptidase activator activity (14)
Aspect: molecular function
Evidence codes: IBA biological aspect of ancestor; IEA electronic annotation

Genes annotated directly (1):
- PCOLCE2 (procollagen C-endopeptidase enhancer 2): enables, IBA; IEA

Genes annotated directly: enables, IEA (6):
CLPX PSME4 CAV1 FN1 CFLAR FBLN1

Further genes annotated to more specific terms (23):
- ADRM1 (adhesion regulating molecule 1)
- APAF1 (apoptotic peptidase activating factor 1)
- ATP2A3 (ATPase sarcoplasmic/endoplasmic reticulum Ca2+ transporting 3)
- CARD8 (caspase recruitment domain family, member 8)
- CASP8 (caspase 8)
- CTSC (cathepsin C)
- CTSH (cathepsin H)
- FURIN (furin, paired basic amino acid cleaving enzyme)
- HSPD1 (heat shock protein family D (Hsp60) member 1)
- LGMN (legumain)
- NCSTN (nicastrin)
- NKX3-1 (NK3 homeobox 1)
- NRDC (nardilysin convertase)
- PCASP1 (paracaspase 1)
- PSENEN (presenilin enhancer, gamma-secretase subunit)
- PSMD14 (proteasome 26S subunit, non-ATPase 14)
- PSME1 (proteasome activator subunit 1)
- PSME3 (proteasome activator subunit 3)
- ROCK2 (Rho associated coiled-coil containing protein kinase 2)
- SFRP2 (secreted frizzled related protein 2)
- TANK (TRAF family member associated NFKB activator)
- WDR20 (WD repeat domain 20)
- WDR48 (WD repeat domain 48)
